RNA methyltransferase activity
Escherichia coli K-12, Gene Ontology annotations

Catalysis of the transfer of a methyl group from a donor to a nucleoside residue in an RNA molecule.

Identifier: GO:0008173
Parent terms: is a methyltransferase activity; is a catalytic activity, acting on RNA
Child terms with annotated genes: tRNA methyltransferase activity (12); rRNA methyltransferase activity (23); RNA 2'-O-methyltransferase activity (4)
Aspect: molecular function
Evidence codes: IBA biological aspect of ancestor; IEA electronic annotation

Genes annotated directly (2):
- rlmN (23S rRNA m(2)A2503 methyltransferase/tRNA m(2)A37 methyltransferase): enables, IEA; IBA
- yfiF (putative methyltransferase YfiF): enables, IEA; IBA

Genes annotated directly: enables, IEA (11):
trmL, rlmD, yjtD, rsmF, rlmL, rlmB, trmA, trmH, rsmB, rlmC, trmJ

Further genes annotated to more specific terms (22):
- rlmA (23S rRNA m(1)G745 methyltransferase)
- rsmC (16S rRNA m(2)G1207 methyltransferase)
- rlmG (23S rRNA m(2)G1835 methyltransferase)
- cmoM (tRNA cmo(5)U34 methyltransferase)
- rsmH (16S rRNA m(4)C1402 methyltransferase)
- rlmH (23S rRNA m(3)psi1915 methyltransferase)
- rlmJ (23S rRNA m(6)A2030 methyltransferase)
- rlmI (23S rRNA m(5)C1962 methyltransferase)
- trmD (tRNA m(1)G37 methyltransferase)
- rsmI (16S rRNA 2'-O-ribose C1402 methyltransferase)
- rsmD (16S rRNA m(2)G966 methyltransferase)
- rlmE (23S rRNA 2'-O-ribose U2552 methyltransferase)
- rlmF (23S rRNA m(6)A1618 methyltransferase)
- rsmA (16S rRNA (A(1518)/A(1519))-N(6)-dimethyltransferase)
- mnmC (fused tRNA 5-aminomethyl-2-thiouridylate methyltransferase and tRNA 5-aminomethyl-2-thiouridylate synthase)
- trmO (tRNA m(6)t(6)A37 methyltransferase)
- rsmG (16S rRNA m(7)G527 methyltransferase)
- yfiC (tRNA m(6)A37 methyltransferase)
- rlmM (23S rRNA 2'-O-ribose C2498 methyltransferase)
- trmB (tRNA m(7)G46 methyltransferase)
- rsmJ (16S rRNA m(2)G1516 methyltransferase)
- rsmE (16S rRNA m(3)U1498 methyltransferase)
